X-linked deafness 4
Rattus norvegicus, Rat Genome Database disease ontology annotations

An X-linked nonsyndromic deafness characterized by progressive hearing loss with postlingual onset and earlier onset in males compared to females that has material basis in mutation in the SMPX gene on chromosome Xp22.12.

Identifier: DOID:0111735
Synonyms: Deafness, Nonsyndromic Sensorineural Progressive 6; DFN6; DFNX4; HEARING LOSS, X-LINKED 4; progressive X-linked deafness 6
Parent terms: is a X-linked nonsyndromic deafness
Evidence codes: ISO sequence orthology; ISS sequence or structural similarity

Genes annotated directly (1):
- Smpx (small muscle protein, X-linked): ISO from CTD; ISO from OMIM; ISO from ClinVar PMID:25741868; 1 more
